Organism: Danio rerio
Source: Gene Ontology annotations
Aspect: biological process
Evidence codes: IBA biological aspect of ancestor; IMP mutant phenotype

Genes annotated directly (1):
- fga (fibrinogen alpha chain): acts upstream of or within, IMP PMID:24553182

Genes annotated directly: involved in, IBA (6):
emilin2a emilin2b f2 f2r2.2 si:dkey-163m14.2 si:dkey-163m14.6

GO term: positive regulation of blood coagulation
Any process that activates or increases the frequency, rate or extent of blood coagulation.
Identifier: GO:0030194
Synonyms: up regulation of blood coagulation; up-regulation of blood coagulation; upregulation of blood coagulation
Parent terms: is a regulation of blood coagulation; is a positive regulation of coagulation; is a positive regulation of wound healing; is a positive regulation of hemostasis
Regulates: positively regulates blood coagulation
